# NADH dehydrogenase complex assembly

Organism: Mus musculus
Source: Gene Ontology annotations
Aspect: biological process
Evidence codes: IMP mutant phenotype

The aggregation, arrangement and bonding together of a set of components to form an NADH dehydrogenase complex.

Genes annotated directly (1):
- Ndufaf4 (NADH:ubiquinone oxidoreductase complex assembly factor 4): acts upstream of or within, IMP PMID:23702311

Further genes annotated to more specific terms (39):
- Acad9 (acyl-Coenzyme A dehydrogenase family, member 9)
- Bcs1l (BCS1 homolog, ubiquinol-cytochrome c reductase complex chaperone)
- Dmac1 (distal membrane arm assembly complex 1)
- Dmac2 (distal membrane arm assembly complex 2)
- Ecsit (ECSIT signalling integrator)
- Foxred1 (FAD-dependent oxidoreductase domain containing 1)
- Gm55359
- Lyrm2 (LYR motif containing 2)
- mt-Nd1 (NADH dehydrogenase 1, mitochondrial)
- mt-Nd2 (NADH dehydrogenase 2, mitochondrial)
- mt-Nd4 (NADH dehydrogenase 4, mitochondrial)
- mt-Nd5 (NADH dehydrogenase 5, mitochondrial)
- mt-Nd6 (NADH dehydrogenase 6, mitochondrial)
- Ndufa13 (NADH:ubiquinone oxidoreductase subunit A13)
- Ndufa6 (NADH:ubiquinone oxidoreductase subunit A6)
- Ndufaf1 (NADH:ubiquinone oxidoreductase complex assembly factor 1)
- Ndufaf2 (NADH:ubiquinone oxidoreductase complex assembly factor 2)
- Ndufaf3 (NADH:ubiquinone oxidoreductase complex assembly factor 3)
- Ndufaf5 (NADH:ubiquinone oxidoreductase complex assembly factor 5)
- Ndufaf6 (NADH:ubiquinone oxidoreductase complex assembly factor 6)
- Ndufaf7 (NADH:ubiquinone oxidoreductase complex assembly factor 7)
- Ndufaf8 (NADH:ubiquinone oxidoreductase complex assembly factor 8)
- Ndufc2 (NADH:ubiquinone oxidoreductase subunit C2)
- Ndufs1 (NADH:ubiquinone oxidoreductase core subunit S1)
- Ndufs2 (NADH:ubiquinone oxidoreductase core subunit S2)
- Ndufs3 (NADH:ubiquinone oxidoreductase core subunit S3)
- Ndufs4 (NADH:ubiquinone oxidoreductase core subunit S4)
- Ndufs5 (NADH:ubiquinone oxidoreductase core subunit S5)
- Ndufs6 (NADH:ubiquinone oxidoreductase core subunit S6)
- Ndufs7 (NADH:ubiquinone oxidoreductase core subunit S7)
- Ndufs8 (NADH:ubiquinone oxidoreductase core subunit S8)
- Nubpl (nucleotide binding protein-like)
- Oxa1l (oxidase assembly 1-like)
- Timm21 (translocase of inner mitochondrial membrane 21)
- Timmdc1 (translocase of inner mitochondrial membrane domain containing 1)
- Tmem126a (transmembrane protein 126A)
- Tmem126b (transmembrane protein 126B)
- Tmem186 (transmembrane protein 186)
- Tmem70 (transmembrane protein 70)

Identifier: GO:0010257
Parent terms: is a protein-containing complex assembly
Child terms with annotated genes: mitochondrial respiratory chain complex I assembly (40)
